Disease: orotic aciduria
Species: Caenorhabditis elegans
Database: Alliance of Genome Resources disease annotations
Description: A pyrimidine metabolic disorder that is characterized by an excessive secretion of orotic acid in urine.
Identifier: DOID:0050833
Synonyms: hereditary orotic aciduria; hereditary orotic aciduria, type 1; OPRT AND ODC DEFICIENCY; Orotate phosphoribosyltransferase and omp decarboxylase deficiency; OROTATE PHOSPHORIBOSYLTRANSFERASE AND OROTIDYLIC DECARBOXYLASE DEFICIENCY; Oroticaciduria 1
Parent terms: is a pyrimidine metabolic disorder; is a purine-pyrimidine metabolic disorder
Evidence codes: IEA electronic annotation; IMP mutant phenotype

Associated genes (3):
- pyr-1 (Glutamine-dependent carbamoyl-phosphate synthase): implicated, IMP PMID:20148972
- umps-1 (Orotidine 5'-phosphate decarboxylase): implicated, IMP (zu456) PMID:20148972; IMP (mn160) PMID:24262006 | implicated via orthology, IEA based on UMPS (Hsa)
- R12E2.11 (Orotate phosphoribosyltransferase): implicated via orthology, IEA based on UMPS (Hsa)
